# GOBP_NEGATIVE_REGULATION_OF_CHROMOSOME_SEGREGATION

Organism: Mus musculus
Source: MSigDB 2026.2.Mm, GO biological process

negative regulation of chromosome segregation

Members (56):
Anapc15, Apc, Arhgap33os, Atm, Aurkb, Birc5, Bub1, Bub1b, Bub3, Ccnb1, Cdc20, Cdca8, Cdk5rap2, Cenpe, Cep192, Chfr, Chtf18, Dusp1, Dync1li1, Fbxo5, Gen1, Haspin, Ik, Incenp, Khdc3,
Klhl22, Knl1, Kntc1, Lcmt1, Mad1l1, Mad2l1, Mad2l1bp, Mos, Ndc80, Nuf2, Plk1, Prap1, Prpf4b, Psmg2, Rad21, Sirt1, Ska1, Ska3, Spc24, Spc25, Spdl1, Tex14, Tpr, Trip13, Ttk,
Usp44, Xrcc3, Zfp207, Zw10, Zwilch, Zwint

Exact source: GO:0051985
